# Metacarpal Synostosis

Organism: Homo sapiens
Source: Harmonizome dataset DisGeNET Gene-Disease Associations
Set type: disease
Association: gene-disease associations curated from genetic association studies
Measurement: genetic association by data aggregation from genome-wide association and other genetic association studies

Fusion involving two or more metacarpal bones (A synostosis of the first metacarpal and the proximal phalanx of the thumb can also be observed, note that the first metacarpal bone corresponds to a proximal phalanx). (Human Phenotype Ontology, HP_0009701)

Genes (11):
BHLHA9 FBLN1 FGF9 FGFR3 FMN1 GREM1 HOXD13 LRP4 TCF12 TWIST1 ZIC1

Link: https://www.disgenet.org/browser/0/1/0/C4021398
